Gene set: PMC9538974-JCB 202111137 TableS3.xlsx-AD16 EX527 Up Genes GO BP-Unnamed 109
Species: Homo sapiens
Database: Enrichr library Rummagene signatures
Study: PMC9538974
Set type: gene sets mined from supplementary tables of open-access papers
Resource: https://rummagene.com/

Labelled up (20):
LIMK1 IGFBP3 SHMT2 ITPR1 ULK1 WASHC2A SBF1 CHI3L1 KLF11 WASHC2C HSPA8 TBCD ATP1B1 PKM HIP1R SCAP PKD1 UNC119 CERT1 SYNGAP1
